Kanzaki disease
Xenopus laevis, Alliance of Genome Resources disease annotations

A Schindler disease characterized by adult-onset of angiokeratoma corporis diffusum and mild intellectual impairment that has material basis in homozygous mutation in the gene encoding alpha-N-galactosaminidase (NAGA) on chromosome 22q13.

Identifier: DOID:0112319
Synonyms: alpha-N-acetylgalactosaminidase deficiency adult onset; Alpha-N-acetylgalactosaminidase deficiency type 2; alpha-N-Acetylgalactosaminidase Deficiency, Type II; NAGA deficiency type 2; NAGA Deficiency, Type II; Schindler disease, type 2
Parent terms: is a Schindler disease
Evidence codes: IEA electronic annotation

Associated genes (2):
- naga.L (N-acetylgalactosaminidase, alpha- L homeolog): implicated via orthology, IEA based on NAGA (Hsa)
- naga.S (N-acetylgalactosaminidase, alpha- S homeolog): implicated via orthology, IEA based on NAGA (Hsa)
